Disease: inflammatory bowel disease 16
Species: Homo sapiens
Database: Alliance of Genome Resources disease annotations
Description: An inflammatory bowel disease that has material basis in variation in the chromosome region 9q32.
Identifier: DOID:0110896
Synonyms: IBD16
Parent terms: is a monogenic disease; is a inflammatory bowel disease
Evidence codes: IEA electronic annotation

Associated genes (1):
- TNFSF15 (TNF superfamily member 15): implicated via orthology, IEA based on Tnfsf15 (Mmu)
